Set: increased cellular sensitivity to ionizing radiation
Species: Mus musculus (genes given as human orthologs)
Database: Harmonizome dataset MPO Gene-Phenotype Associations
Description: increased incidence of cell death following exposure to ionizing radiation (Mammalian Phenotype Ontology, MP_0004227)
Link: http://www.informatics.jax.org/searches/Phat.cgi?id=MP:0004227
Set type: phenotype
Association: gene-phenotype associations from phenotyping studies of knockout mice
Measurement: association by various assays depending on phenotype

Genes (67):
- AKT1 (AKT serine/threonine kinase 1)
- APBB1 (amyloid beta precursor protein binding family B member 1)
- APEX1 (apurinic/apyrimidinic endodeoxyribonuclease 1)
- APEX2 (apurinic/apyrimidinic endodeoxyribonuclease 2)
- ATM (ATM serine/threonine kinase)
- BAD (BCL2 associated agonist of cell death)
- BRCA1 (BRCA1 DNA repair associated)
- CCNG1 (cyclin G1)
- CDC25A (cell division cycle 25A)
- CDKN1A (cyclin dependent kinase inhibitor 1A)
- CHD2 (chromodomain helicase DNA binding protein 2)
- COPS6 (COP9 signalosome subunit 6)
- CRADD (CARD and death domain containing adaptor protein)
- CREBBP (CREB binding lysine acetyltransferase)
- DCLRE1C (DNA cross-link repair 1C)
- EEF1A2 (eukaryotic translation elongation factor 1 alpha 2)
- ELAVL1 (ELAV like RNA binding protein 1)
- ERCC3 (ERCC excision repair 3, TFIIH core complex helicase subunit)
- FEN1 (flap structure-specific endonuclease 1)
- HIF1A (hypoxia inducible factor 1 subunit alpha)
- HMGN1 (high mobility group nucleosome binding domain 1)
- ING1 (inhibitor of growth family member 1)
- LIG4 (DNA ligase 4)
- MC1R (melanocortin 1 receptor)
- MCM8 (minichromosome maintenance 8 homologous recombination repair factor)
- MCM9 (minichromosome maintenance 9 homologous recombination repair factor)
- MCPH1 (microcephalin 1)
- MDC1 (mediator of DNA damage checkpoint 1)
- MDM2 (MDM2 proto-oncogene)
- MRE11 (MRE11 double strand break repair nuclease)
- MTA1 (metastasis associated 1)
- MXD3 (MAX dimerization protein 3)
- NBN (nibrin)
- NHEJ1 (non-homologous end joining factor 1)
- NINJ1 (ninjurin 1)
- PARP14 (poly(ADP-ribose) polymerase family member 14)
- PARP2 (poly(ADP-ribose) polymerase 2)
- PAXIP1 (PAX interacting protein 1)
- PNP (purine nucleoside phosphorylase)
- PRKDC (protein kinase, DNA-activated, catalytic subunit)
- PTGS1 (prostaglandin-endoperoxide synthase 1)
- RAD50 (RAD50 double strand break repair protein)
- RAD51 (RAD51 recombinase)
- RAD54B (RAD54 homolog B)
- RAD54L (RAD54 like)
- RAD9B (RAD9 checkpoint clamp component B)
- RIF1 (replication timing regulatory factor 1)
- RNF168 (ring finger protein 168)
- RNF7 (ring finger protein 7)
- RNF8 (ring finger protein 8)
- SIRT1 (sirtuin 1)
- SIRT6 (sirtuin 6)
- SMC1A (structural maintenance of chromosomes 1A)
- SOD2 (superoxide dismutase 2)
- STAT6 (signal transducer and activator of transcription 6)
- SWAP70 (switching B cell complex subunit SWAP70)
- TIGAR (TP53 induced glycolysis regulatory phosphatase)
- TP53 (tumor protein p53)
- TP53BP1 (tumor protein p53 binding protein 1)
- TP73 (tumor protein p73)
- TYR (tyrosinase)
- UIMC1 (ubiquitin interaction motif containing 1)
- USP4 (ubiquitin specific peptidase 4)
- XRCC2 (X-ray repair cross complementing 2)
- XRCC4 (X-ray repair cross complementing 4)
- XRCC5 (X-ray repair cross complementing 5)
- XRCC6 (X-ray repair cross complementing 6)
